# abnormal body composition

Organism: Mus musculus (genes given as human orthologs)
Source: Harmonizome dataset MPO Gene-Phenotype Associations
Set type: phenotype
Association: gene-phenotype associations from phenotyping studies of knockout mice
Measurement: association by various assays depending on phenotype

aberrant relative amount and distribution of bone, body fat, muscle or lean tissue mass (Mammalian Phenotype Ontology, MP_0005451)

Genes (1634):
KRT1, ATP8A1, RDH16, ERCC4, BHLHE22, INHA, SLC11A2, FOXN1, CACNA1D, CBL, ADORA2A, LARGE1, NPY1R, ETS1, TERF2IP, SPPL3, ITGB1, BASP1, KLF3, DSG1, RAI1, SLC2A8, TNNT3, BRD2, ATR,
PRKDC, GBP3, TRAFD1, E2F4, AKAP9, DRD1, ANK2, MSTN, SIRPA, TGM2, METTL24, ABCC9, GRB10, ATRX, LPAR1, CRHR2, GPR26, ADIPOR1, CAMK4, GUCY1B1, XPA, DNAJA1, GSX1, SPG7, CCKBR,
PPP1R13L, TRAF6, ACTN4, NGF, ATE1, SIX1, DSG4, FOXJ1, SLC20A2, EIF3M, ALOXE3, TRPV1, TSLP, GPD2, NAV2, PTGER1, MDM2, XIRP1, SCN8A, AFF4, HNF4G, AGA, TMEM119, ID2, SLC30A7,
GGA3, LDB3, HK2, TLR2, PPP1R9B, KLF7, NEGR1, SLC12A2, VGF, ELMOD1, SCIMP, AFM, AMER1, SNRPN, KAT6B, GNAI2, NLRC3, HTR2C, PSEN1, KRT7, PIK3CG, KMT2E, PDE3B, TRIM32, SLC12A7,
HINT1, POMC, NOS1, PEX13, SMAD7, MMP7, AFG3L2, TMEM68, GNPTAB, COMP, RGS5, MAGOH, TRIB1, TSFM, PIK3CA, TRAF3, FMR1, SLC12A1, CTSD, MTHFR, DST, SCN4A, DEGS1, EDARADD, MIR96,
KCNJ16, CSF2, USP14, ZNF423, LAMP2, BTK, ADH1C, SKIL, HNF1A, TBXT, PDXK, CLDN7, GFRA2, PURA, CAND2, BAX, EIF2AK3, AGTR1, SLC6A6, FSHR, FTO, NHERF4, CLK1, PTPN2, PROX1,
HAGLR, SEC61A1, DSE, INPP4A, SOCS6, LRRC7, BCR, IKBKE, IL2, TUBA1A, IGF1R, SLC3A1, PITX3, ALDH5A1, MC4R, CCL13, THRA, INSIG1, ZDHHC17, INPP5D, DUSP6, SIRT7, TWSG1, RBL1, SEPTIN8,
DDX52, DSG3, GIGYF2, PRKCI, EZR, TLR5, ARSB, MYOZ1, SLC5A2, SLC2A4, STARD13, SLC19A1, CDO1, KITLG, CXCL14, IL1R1, GPSM1, EVX2, TRPV2, GRIK1, RRAS2, SLC30A4, OTP, NR1D1, SELE,
GABRA1, CRBN, MARK3, KLF6, AHCYL1, PER2, TCIRG1, SLC7A7, CAVIN1, SHANK2, PITPNA, GPR39, PPP1R13B, NR3C2, IL2RA, SOST, C1GALT1, SMCO2, MECP2, LRP6, ARIH2, EHD1, MEFV, SMC3, IL18,
PEDS1, SMOC1, UBR1, GLG1, SNAP25, PDYN, RAF1, CTSC, NQO1, SCN1A, AEBP1, TH, EBP, SCNN1G, CTNNB1, KDM4D, TNFAIP1, TBC1D2B, IRS1, GNPAT, ERVFRD-1, MATN3, CYP11B2, ADD1, PGLYRP4,
MARK2, LTA, FUS, PLA2G4A, POR, OPA1, SPRED1, GSTZ1, MYSM1, GAN, CHRNA3, MTM1, ETV5, RAPGEF3, GRIK2, FGF8, KCNK5, PRCP, LMNB1, HMX3, RUNX1T1, AKAP6, ANKS1B, WNT2, PNPLA8,
CINP, MC2R, SLC10A2, LHCGR, BHLHA15, MAPKBP1, MIB2, MRAP2, CCND1, COL5A3, PHIP, LATS1, EPM2A, GIT1, DLL1, ERCC6, SELENOK, RPS6KA3, ADRA1B, B9D1, CENPB, GRIA4, APRT, PICALM, NCOA1,
USP38, RARB, MT-CO1, FOS, KIF14, TRAM2, UNC5C, IGF2BP1, SQSTM1, VIPR1, BCL2, FKBP8, PRDM4, TUT4, ANGPTL4, MCU, HPRT1, MTERF2, RUNX3, WFS1, SIRT1, SFRP5, CTF1, OTX1, ADA,
GABBR1, IDUA, IL4R, RCAN1, SPRED2, MAP2K2, CDK2, C3AR1, TNFSF11, SPR, CD14, GFI1, BBS12, CYB5R4, PAM, KCNQ1, SLC25A12, CRTC1, ATP2B2, PEX11A, VPS54, G6PC3, RBM4, PKNOX1, NME1,
SYTL4, NTF3, KCNA3, GTF2IRD1, TPMT, NOX3, STARD4, KAT6A, SLC6A9, SLITRK1, RAD23B, F3, NPTN, SGMS1, PRKN, CACNA2D2, SERPINE1, EDN2, DPP4, LEP, KHDRBS1, PPARGC1B, TNIP1, TERT, WWOX,
PEG3, PNLIP, VEGFA, RARG, SH3PXD2B, ROCK1, DUSP1, KLB, WASF1, ITPA, TNKS2, SIK3, BBS1, BTD, CYP20A1, FLNB, NPR3, CD200, SULF2, AIRN, SLC17A5, OMA1, EREG, LIPA, CC2D1A,
FGFR2, BMP2, CLCN7, CLCF1, FANCD2, REV1, GPR132, IGFALS, DNAJC19, MOGAT2, MC3R, APOBEC2, TTC7A, SERPINA12, AHI1, CPE, BGN, CACNA1E, SHANK3, EGR1, ATF2, DAGLA, CTSK, GRIA3, CBY1,
RGN, SLC39A14, FOXP2, MCM2, DGAT2, PANK2, HTR1B, PTPN14, TIPE2, LGR4, SLC14A1, ACOT13, GCGR, SLC14A2, AGRP, ADIPOR2, SEMA3A, GRM8, LEPR, IKBKG, GRIN3B, PAX5, SHH, HIP1, ESR1,
SERP1, CCR2, BSX, ARAF, PPARGC1A, SLC35C1, GNAS, CER1, AP1G1, BMP4, GNRHR, IKZF2, LPIN1, WDR37, IL5, LTB, GJA1, RPGRIP1L, SLC27A5, LIPI, TFR2, FECH, SLC27A4, POLR2A, RET,
SGCB, NRG1, ESRRA, HRH3, PCMT1, CACNA1A, MARK4, STK36, CERK, AZGP1, CDK5RAP2, ACHE, SLC24A4, CPAP, ACTB, MARVELD2, ADRM1, PTF1A, SPP1, GRM5, GNA11, APLN, AGER, CTNNA2, MCHR1,
ABL2, SH3GL2, NRXN2, TG, BACE1, GAL, LIN7C, TNFRSF11A, PLIN2, MIR140, LHX8, RORC, BLOC1S6, THOC1, AKT1, BARHL2, GCG, AGT, STAT5B, CBS, SGCG, CYBB, RYK, ALG13, CDKN1C,
TTLL1, TRIB2, PRKCH, PTPRS, COL6A3, SKP2, COL10A1, LTBP1, ABL1, NPB, SLIT3, ZDHHC13, TPST1, CYP4A11, GDF15, GNAO1, SPRN, ZEB1, MMP9, DLK1, LUM, NFIX, CACNG2, CHD1, USP1,
ADK, GAMT, MKKS, CKS1B, PSAP, BBX, CRLF3, POSTN, NEURL2, NR2C2, GCK, IGF2R, ASIP, GSK3A, PPP3CB, NOS3, CHST14, NIPBL, PARP1, SIRT6, TP53BP1, SMPD1, CHRNE, HDAC6, APC,
DDR2, SLC47A1, BMP7, PYY, SLITRK6, CUL7, RPL38, PRKG2, TUB, ERP44, CDX2, COQ9, MED30, TYRP1, HDAC2, MAPT, PDE10A, ZFHX3, AAAS, RNF8, HERC3, ERCC2, KY, AHR, SOCS7,
ACSL4, IGFBP4, NFE2L2, RAB8A, GGA1, FBXO11, EFEMP1, HDAC4, LIN9, ANKRD11, GRIN1, HMX1, SLC4A1, EPB41L5, NDUFS4, CDK4, PREX1, TRAT1, HS6ST1, NPC1, NFKB2, MAML1, PRLH, SBNO2, SRC,
IL22, GRIN2D, NDFIP1, MYH11, CHD2, B3GNT5, SMARCA2, SLC12A6, PTPRD, ACACB, ANGPTL6, SERTAD2, POLG, PINK1, SCN2A, TTLL4, PATZ1, CADM1, PDE4D, PRF1, SAFB, DKK2, ZIC4, RRM2B, CHRM2,
CSGALNACT1, LRIG2, AHNAK, IGF1, KMT2A, STRBP, FOXB1, CERS1, NPR2, PNPLA2, GAD2, MXRA7, IGFBP3, PHYH, CMKLR2, TNS3, SLC2A9, PLEC, MTMR2, SYT1, FGF23, MAP2, ZIC5, MAN2B1, PTP4A2,
FFAR3, FHL1, MCPH1, SLC19A3, ATP5F1A, NHLH2, CDK6, SLC18A2, PMCH, BBS2, RUNX1, HMGB1, ADIPOQ, ARRDC3, GRM1, CYP27B1, TIMP3, RETREG3, NPY4R, STAR, NCOR1, BAG3, NCOA3, PLPPR4, UBB,
GFAP, GIPC1, STC2, PARVB, RPS6KB1, HTR3A, EIF2B5, SGPL1, RAD50, SLC17A7, ATF5, HR, SHOX2, CFTR, ABCA2, BMP6, NCOR2, FARSA, ACTA1, TWIST2, SPRY4, NBEA, TUSC2, SIRT2, HADH,
UMOD, ARCN1, KRT6B, PDLIM7, SMG1, FAM117B, BCS1L, BHMT, PHEX, MARCHF9, LRRN3, PANK1, NOD2, TNIK, SP6, BCAM, TNF, NBN, LGI1, SPTBN2, ITPRID2, UTF1, TRPC3, ZFAND5, CARTPT,
NTSR1, SCD, AQP1, EGLN1, VDR, DDO, SLC34A1, ROCK2, ASXL1, DERL2, BTRC, NRG2, CHN1, CPT1C, PAPPA2, SNX27, BMP5, SLC38A10, RECQL4, GLRA1, BRCA1, VIM, DGAT1, PTP4A3, EIF4H,
LIPE, AKR1B1, INS, CIDEC, IAPP, PPP1R3B, CHAD, AIRE, KCNJ11, LMF1, MAGEL2, NOS2, TSN, LGMN, PRKCD, CAMKK2, PTGES3, MYH1, SMAD3, CRKL, GBA1, NEUROG3, CEBPB, GABBR2, CD74,
PPP1R3A, ORAI1, SLC13A5, SELP, GPX1, CNTN1, LHX3, AGR2, DEDD, CLDN1, PROKR2, SIAH1, RHBDF1, CELSR1, ADCY3, TGFBI, DRG2, CNTNAP1, ADCYAP1R1, ABCC10, CD151, ATN1, PTTG1, ANXA2, ATP1A3,
STK40, NLRP3, SLC7A10, HMOX1, PER1, KIT, NOTCH3, SAMD4A, XIRP2, ZMIZ2, HIF1AN, CNGB1, DRD2, HMGA2, PLA2G1B, GSTP1, SP4, ALS2, AQP11, BARX2, GPAM, PGLYRP1, TGFB2, HOXA9, EEF1A2,
IDS, GDF6, GPR50, OPRM1, RHCG, PEX5, INSR, UBR3, DOK1, STX1A, PPARA, PI4K2A, TCEAL9, HYDIN, RND3, SLC37A4, MEP1B, ABCB11, EGFR, SPTB, PEX7, ADRB2, GNAZ, KIF26A, KLHDC2,
DPT, APLNR, GLB1, GATA2, SNAP47, HCN4, COL2A1, TXNDC2, HSF1, LGI4, THRB, RIGI, AVPR2, HOXD13, ACOT11, BAZ1B, HIPK2, PCDH18, ADCYAP1, COPS5, L3MBTL2, IL1RN, CSRP3, CUX1, MTA1,
DBN1, TGM1, CAV1, SFTPC, NPY2R, EPCAM, BCL6, DNAJC6, COL5A2, CEBPA, WHRN, PPM1L, CEP290, TPP2, CNOT3, SDC3, TTC39B, H6PD, ARPC3, NEUROD4, MBD5, ENPP1, USP24, LRP5, DOCK7,
NODAL, COL19A1, TLR4, XRCC6, STAT3, GRIA2, MYL11, ANXA7, LAMA4, GARS1, ST14, IRS4, MSI2, ARHGAP1, PIP4K2B, CERS3, RAB27A, NR5A1, HSD17B4, ITPR3, HADHB, THBS3, SNX5, MPI, PPARG,
PLP1, GNRH1, FAM20C, RHOBTB3, PRKAR2B, ATM, DNASE1L2, ZC3HC1, PRKACA, UNC79, SYT2, RCAN2, RGS4, ALPL, MASP1, IFRD1, KMT2B, GNB5, NPY6RP, CHRM3, RNF10, RYR2, TPH2, MAD2L2, XPNPEP1,
RC3H2, SOCS1, PCSK1, FFAR4, NPPC, INPPL1, PLAGL2, GPR85, PA2G4, NOS1AP, SLC26A3, CNP, SYPL2, FGF14, ARL6IP5, SLC6A19, DMD, PIKFYVE, TTC8, C3, MTUS1, CLCN3, ATF4, RNF213, MTARC2,
LAMB2, ATXN1L, WDTC1, CREBBP, FEZ1, JAK1, ABCC4, ZFP36, CLIP2, TTN, LGALS12, PLG, SOX8, EPS8L1, RERE, RBMX, KRT8, PRKAB1, LTBP3, UBE3B, BSCL2, FIGN, DRD3, GPM6A, ARID5B,
KIAA1549L, SLC6A2, EYA4, BMAL1, PLSCR3, CBX5, KSR2, RELN, STX11, ALMS1, CELF4, MYH4, PTPN6, MIR378A, DDI2, MGP, RLN3, JUND, BBS4, COP1, SLC26A5, PDPK1, CEP19, E2F3, P2RX7,
GPC3, SPTBN4, SAT1, IL15, MTOR, GHR, LIG1, ID4, GHSR, PCNA, GUCY2C, EWSR1, CELF1, SLC29A1, IGF2, SLC7A1, RASD2, HTRA2, CCL25, KCNJ6, PRLR, SRSF4, MACROD2, ADRB3, CLPS,
ATP7A, BCAT2, FZD9, CSF1, RAMP3, PIK3C2A, FCGR2B, ARL4D, KALRN, BUB1B, NPC2, H19, DDIT3, ASXL2, PTPN1, VCP, GLP1R, GHRH, NACA, HSPG2, TMUB1, KPTN, MECOM, RASGRF1, HCN2,
HP1BP3, KMT5B, PACS2, ROR2, ARHGEF4, PSIP1, ATG7, BRAF, HNRNPD, NFIL3, HFE, IL10, SLC40A1, TP53, INVS, CCR10, PLAU, PFN1, UCHL3, FKBP4, NEU1, SLC25A4, PLVAP, SLC13A1, B3GALT2,
MFSD2A, GPR37, LCLAT1, FKRP, CRTC3, SLC25A21, NMUR2, CDKN1A, ENG, IRS2, TRAF4, XYLB, GOLM1, DCR, LSAMP, NRAS, ASNS, RSPH1, ATXN7, SIRT3, TRPV5, GRID1, FBXW8, ABCA1, KCNMA1,
CHD7, MYO6, NXN, MBOAT4, FGFR3, CDKN1B, SCYL1, ARID4A, CIDEB, TYK2, KAT14, DUSP3, EDA, DAAM2, DSC1, CLIC4, ADAM17, CNR1, CSF1R, SOX3, ADAM22, GIMAP1-GIMAP5, SLC4A10, GNE, LRTOMT,
FGF10, RELB, PARK7, ATXN1, ERBB3, PAPPA, PIN1, ACE, COL4A4, HEXA, ANKRD26, RYR1, IL2RB, LOC102724788, BRPF1, PPIB, SOCS2, DLG2, HOXC13, ADAMTS1, EGR2, LMO7, SELENOM, SYTL1, UCHL1,
CSNK1D, ESYT3, ADGRF5, MYO5A, OPA3, GPRC6A, SOD2, P2RX6, PKD1, GNG3, CTTN, EIF6, FBLN1, RPL27A, GPR12, RANBP1, ME1, NEIL1, FANCA, LIN28A, ZNF148, HDC, MCOLN1, HELT, NR1H4,
UBE3A, TPO, HELLS, SLC2A2, DBI, TENM4, VLDLR, KCNJ10, NPY, CCDC88A, MPZL3, SLC6A8, CGA, COL4A5, HTT, LIFR, MIR205, NAGLU, PEX1, MAP1B, NEB, COL4A3, PBX3, GAP43, PHOX2A,
PTPN13, SPINK1, ZCCHC14, AR, CHTF18, SURF1, HMGA1, TBX19, PGLYRP2, KCNQ1OT1, CACNB4, NKX2-3, SLC25A30, MYO7A, PRKRA, ADH5, EDNRB, RAB6B, ELF3, CCNB2, PCSK1N, MYC, NAGS, SIM1, MAFG,
ARPC2, OXR1, PEA15, CBX6, MEST, PRLHR, ESR2, CRH, CTSV, RAG2, NSDHL, EIF4EBP1, MIGA2, SNIP1, ATXN2, NCOA2, SLC25A25, DIO2, FGL1, G0S2, PUM1, TCF7L2, GDF5, RSBN1, LEPROT,
TCF4, SSTR5, SH2B1, ANGPTL2, ZBTB20, ENTPD5, PGF, VIPR2, CUL4B, CHRM4, SLX4, CYP19A1, TGFB1, ATRN, BSG, PDSS2, RGS7, KRT16, ZFX, SLC30A5, CUL9, CIT, BDNF, CDKN2C, KLF15,
COL1A2, KDM3A, RUNX2, CSPG4, GPI, ASL, CORIN, SERINC1, ELK4, SPART, OTUD7B, PDX1, COX4I2, NTRK2, ATP2A2, SH3KBP1, DHCR24, GPR22, AGL, TAX1BP1, DNAJC5, PPP5C, HOXC10, KISS1, XDH,
PHF2, CFL2, ASPA, L1CAM, SMS, TSHR, BRS3, ITGA11, MUSK, FGF21, EBF2, ICAM1, OTC, FGFR4, MTHFD1, CADPS2, PNRC2, PRKCE, SOCS3, LASP1, RPL24, FAH, PCK1, LAMA2, TIMP1,
DNAJC3, LPL, PREP, LRIG1, APLP1, ANXA1, ADH7, ANK1, FOXP3, JUN, KISS1R, SLC4A4, ATP7B, ADRA2B, ZIC1, GALC, ERCC1, APP, AGPAT2, BAMBI, UBE2A, ZMPSTE24, TOM1L2, APBA2, DNM3OS,
SCNN1B, MEG3, SELENOP, STUB1, IBSP, CYLD, HAP1, PTPN11, PKP3, NSUN2, IGHMBP2, TERC, KL, SFTPD, CLOCK, NEDD4, COL1A1, NRN1, TGFBR2, EYA3, FLT3, OCA2, WNT3, BNIP3L, RMI1,
HTR6, PAX7, DMXL2, CLCN1, SOS1, MTRR, DKC1, PRKAB2, PRDX3, COL7A1, SMARCAD1, PREX2, ZC3H4, GAA, FOXL2, PTGS2, NFKBIA, BBS5, AIFM1, FOXA1, DYRK1A, CLEC16A, PRX, DACT3, PPARD,
CDKAL1, NTS, PEX11B, ANKH, CAVIN3, FFAR2, DUOX2, ACSL3, ITGB1BP1, IL6ST, POU2AF1, FIG4, KCNJ12, NLRX1, ACTG1, CEACAM1, AKT2, AMACR, CHRNA9, PGLYRP3, GHRHR, POPDC2, CLSTN3, GPER1, RPL29,
STRA6, B4GALT1, OSTM1, CAPN7, GPR21, LIG4, TP73, SMARCAL1, NRCAM, ACAP3, REN, CASQ1, AQP2, KRT10, SLC5A1, SCGB1A1, CSMD1, FZD4, MPV17, DMBX1, PFDN1, CCDC80, HRC, CDH23, FOXO1,
SFRP1, TKT, LTN1, BCKDK, ACADVL, SLC6A3, ESAM, PLIN1, CAPN3, ANP32B, CLTRN, PLCB1, DIO1, ITSN1, BBIP1, NDUFS3, RASSF2, PARL, CASR, OVOL1, BRCA2, WWTR1, LIF, CREB3L1, NPAS3,
STAG1, MRO, SRA1, RGS10, HEXB, KCNA2, UGT8, ASPM, LAMA3, UCP1, NDUFS6, TPGS1, SLC9A1, CTSF, RLN1, EPG5, HRH1, RAD18, PTHLH, GJB1, TARBP2, ANO1, INHBA, MTF2, MIER1,
APOE, HAMP, NMU, CNIH1, TET2, LDLR, ATP6V0A4, MYBPC3, MMUT, IL6, ALPI, TRAF2, TBC1D1, SLC6A1, PPP3CA, PHOSPHO1, SACK1G, SFRP2, SYNE1, NPY5R, DBNL, GATM, SERF1A, RC3H1, DAB1,
CISD2, SETD5, ACOX1, SHARPIN, IMMP2L, NCAM1, NEUROD2, ING1, COX6A1, PTRH2, USH1C, TMEFF2, HTR2B, NR2E1, RB1, SERPINI2, VTI1B, PRMT3, THBS4, PLA2G6, COL12A1, SCP2, AQP5, MAPKAPK2, CST6,
GRB14, BGLAP, DLG4, HAX1, KAT2A, ACP2, SLC16A1, FADS2, DYM, PRSS8, NUAK2, E2F1, RIPK1, EPC1, KEAP1, CERS6, TRPC1, CYCS, FUOM, AP3S2, ATP8A2, FAS, FEN1, POU4F3, ELOVL4,
LMNA, CD36, PDE6B, PLEKHA1, SLC6A5, SIDT2, MAPK8, TACR3, MMP14

Link: http://www.informatics.jax.org/searches/Phat.cgi?id=MP:0005451
